Sodium and voltage-activated large conductance potassium channels (BKNA)
Drosophila melanogaster, FlyBase gene groups

Identifier: FBgg0002022
Parent terms: subgroup of Sodium-activated ion channels (NAAIC); subgroup of Voltage-gated potassium channel subunits (KV)

Members (1):
- SLO2 (slowpoke 2)
